# sphingolipid transfer activity

Organism: Homo sapiens
Source: Gene Ontology annotations
Aspect: molecular function
Evidence codes: IEA electronic annotation

Removes a sphingolipid from a membrane or a monolayer lipid particle, transports it through the aqueous phase while protected in a hydrophobic pocket, and brings it to an acceptor membrane or lipid particle.

Genes annotated directly (1):
- PLEKHA8 (pleckstrin homology domain containing A8): enables, IEA

Further genes annotated to more specific terms (13):
CERT1 CPTP GLTP GLTPD2 MTTP PHETA1 PHETA2 PITPNB PLEKHA3 PLEKHA8P1 PLEKHJ1 PLTP TMEM63B

Identifier: GO:0120016
Parent terms: is a lipid transfer activity
Child terms with annotated genes: ceramide transfer activity (12); sphingomyelin transfer activity (3)
